Organism: Homo sapiens
Source: ChEA3 tissue library, ovary
Content: genes co-expressed with the factor in samples of this tissue

Co-expressed genes (300):
SETD1B, TMEM116, LRP5, JAK3, PACS2, CCDC88C, DCHS1, TNK2, FCGR2A, STAB1, RARA, TMC5, PSD4, EVL, FERMT3, XAB2, S1PR3, MYO15B, SNED1, RPS19P6, PKD1, CIC, PPEF1, IGLV10-67, DNASE1,
ANO9, MRPL53, MAU2, IFT140, TRIM41, APLNR, IGLV4-60, NOTCH4, PPP2R3B, MYH7B, LASP1NB, BCL11B, LL22NC03-22A12.12, APBA3, FGD2, C22orf39, BRD1, GTPBP1, CYBC1, SIGLEC1, LTBP3, CD93, RP11-168J5.2, PRELID3BP2, RP11-175M2.1,
RP11-448N11.3, AC132479.4, RP1-91N13.1, GIGYF1, RP11-121C1.1, LCE3B, RP6-166C19.22, TRBJ2-6, RP11-468N14.8, HSPA7, RP11-390C19.1, CH17-184J24.3, CH17-184J24.4, CH17-220P3.1, CH17-220P3.2, CH17-220P3.3, RBMY2WP, AC087651.2, RP11-429G17.2, RP11-1437A8.2, AL645922.1, CR753845.1, XKRY, XKRYP7, FABP5P13,
AC087651.1, XXBAC-BCX105G6.11, IGHVIII-5-1, AC005042.1, AC006335.10, AC006335.6, AC006366.3, AC006445.1, AC006499.9, AC007274.2, AC007322.1, AC007322.3, AC007322.5, AC007322.7, AC007742.3, AC007967.2, AC007967.3, AC007967.4, AC008622.1, AC008641.1, AC009491.2, AC009947.2, AC009947.5, AC010086.1, AC010086.5,
AC010141.1, AC010141.4, AC010141.6, AC010141.8, AC010154.2, AC011380.1, AC012363.1, AC015818.6, AC016734.1, AC016991.1, AC018902.1, AC022210.1, AC023274.4, AC026449.1, AC055866.1, AC063956.1, AC063956.2, AC069499.1, AC073130.2, AC091304.1, AC098784.1, AC104581.1, AC105009.1, AL049872.1, AL135842.1,
AL138751.1, AL158839.1, AL162426.1, AL356135.1, AP001888.1, ARL2BPP10, BPY2DP, CASKP1, CDY1, CDY10P, CDY11P, CDY12P, CDY13P, CDY14P, CDY15P, CDY17P, CDY18P, CDY19P, CDY1B, CDY20P, CDY22P, CDY23P, CDY2B, CDY5P, CDY6P,
CDY7P, CDY8P, CDY9P, CLUHP2, CT476828.1, CT476828.10, CT476828.12, CT476828.13, CT476828.14, CT476828.15, CT476828.16, CT476828.17, CT476828.18, CT476828.19, CT476828.2, CT476828.23, CT476828.24, CT476828.25, CT476828.3, CT476828.4, CT476828.6, CT476828.7, CT476828.8, CT476828.9, CTB-147N14.7,
CTD-2031P19.4, DNAJC19P2, DUX4L1, DUX4L12, DUX4L2, DUX4L3, DBET, DUX4L5, DUX4L6, FAM197Y1P, GAPDHP17, GPM6BP1, GPM6BP2, GPR143YP, GS1-388B5.8, GU182339.6, GU182343.5, GU182354.3, GU182354.5, GU182358.3, HSFY4P, HSFY5P, HSFY6P, HSFY7P, HSFY8P,
IGHD1-1, IGHD1-14, IGHD1-20, IGHD1-26, IGHD1-7, IGHD1OR15-1A, IGHD1OR15-1B, IGHD2-21, IGHD4-11, IGHD4-17, IGHD4-23, IGHD4-4, IGHD4OR15-4A, IGHD4OR15-4B, IGHD5-12, IGHD5-18, IGHD5-24, IGHD5-5, IGHD5OR15-5A, IGHD5OR15-5B, IGHD6-13, IGHD6-19, IGHD6-25, IGHD6-6, IGHD7-27,
IGHVII-67-1, IGHVIII-22-2, MED14P1, MTCYBP2, MTND1P1, MTND2P3, MTND6P1, NEFLP1, OFD1P10Y, OFD1P11Y, OFD1P12Y, OFD1P13Y, OFD1P16Y, OFD1P18Y, OFD1P1Y, OFD1P3Y, OFD1P4Y, OFD1P7Y, OFD1P8Y, OFD1P9Y, PNPLA4P1, PRY, PRY2, PRYP2, PRYP4,
PRYP5, PRYP6, RAB9AP2, RAB9AP5, RBMY1A1, RBMY1A3P, RBMY1B, RBMY1D, RBMY1E, RBMY1KP, RBMY2AP, RBMY2BP, RBMY2CP, RBMY2DP, RBMY2EP, RBMY2GP, RBMY2HP, RBMY2JP, RBMY2KP, RBMY2NP, RBMY2OP, RBMY2QP, RBMY2TP, RBMY2UP, RBMY2XP,
RBMY2YP, RBMY3AP, RCC2P2, RP1-66C13.2, RP1-85D24.4, RP11-105L10.1, RP11-108F14.1, RP11-109F19.1, RP11-118E9.1, RP11-145M9.2, RP11-157B13.10, RP11-160K17.1, RP11-17E15.1, RP11-23E10.5, RP11-256K9.1, RP11-324E6.8, RP11-356K22.1, RP11-357E16.1, RP11-373F14.1, RP11-373F14.2, RP11-427G18.1, RP11-441G8.1, RP11-467N20.8, RP11-473E1.1, RP11-483E23.12

Transcription factor: KDM2B (lysine demethylase 2B)
